MP_ABNORMAL_RETINA_BIPOLAR_CELL_MORPHOLOGY
Mus musculus, MSigDB 2026.2.Mm, Mammalian Phenotype Ontology

any structural anomaly of the cells that transmit signals from the photoreceptors to retinal amacrine and ganglion cells

Exact source: MP:0006073

Members (36):
- Aipl1 (aryl hydrocarbon receptor-interacting protein-like 1)
- Amigo1 (adhesion molecule with Ig like domain 1)
- Amigo2 (adhesion molecule with Ig like domain 2)
- Atoh7 (atonal bHLH transcription factor 7)
- Bhlhe22 (basic helix-loop-helix family, member e22)
- Bhlhe23 (basic helix-loop-helix family, member e23)
- C3 (complement component 3)
- C3ar1 (complement component 3a receptor 1)
- Cabp4 (calcium binding protein 4)
- Cacna1f (calcium channel, voltage-dependent, alpha 1F subunit)
- Cfh (complement component factor h)
- Cngb1 (cyclic nucleotide gated channel beta 1)
- Crx (cone-rod homeobox)
- Dab1 (disabled 1)
- Dscam (DS cell adhesion molecule)
- Dscaml1 (DS cell adhesion molecule like 1)
- E2f1 (E2F transcription factor 1)
- Erc2 (ELKS/RAB6-interacting/CAST family member 2)
- Fat3 (FAT atypical cadherin 3)
- Gnat2 (G protein subunit alpha transducin 2)
- Gnb3 (guanine nucleotide binding protein (G protein), beta 3)
- Irx5 (Iroquois homeobox 5)
- Irx6 (Iroquois homeobox 6)
- Mef2d (myocyte enhancer factor 2D)
- Myh10 (myosin, heavy polypeptide 10, non-muscle)
- Neurod1 (neurogenic differentiation 1)
- Otx2 (orthodenticle homeobox 2)
- Ppt1 (palmitoyl-protein thioesterase 1)
- Reln (reelin)
- Slc4a3 (solute carrier family 4 (anion exchanger), member 3)
- Sstr1 (somatostatin receptor 1)
- Sstr2 (somatostatin receptor 2)
- Syne2 (spectrin repeat containing, nuclear envelope 2)
- Tlr4 (toll-like receptor 4)
- Tmem135 (transmembrane protein 135)
- Vsx1 (visual system homeobox 1)
